# molybdopterin synthase complex

Organism: Bos taurus
Source: Gene Ontology annotations
Aspect: cellular component
Evidence codes: IEA electronic annotation; ISS sequence or structural similarity

A heterotetrameric protein complex that catalyses sulfur transfer from the sulfur carrier subunit of molybdopterin synthase to precursor Z to synthesize molybdopterin as part of molybdopterin cofactor (Moco) biosynthesis. In E. coli the subunits are MoaE and MoaD; in human, MOCS2B and MOCS2A. Moco biosynthesis and its constituent molecules are evolutionarily conserved.

Genes annotated directly (1):
- MOCS2 (molybdenum cofactor synthesis 2): part of, IEA; ISS

Identifier: GO:1990140
Synonyms: molybdopterin converting factor complex; MPT synthase complex
Parent terms: is a sulfurtransferase complex
